# RRP9

Organism: Homo sapiens
Source: Harmonizome dataset Pathway Commons Protein-Protein Interactions
Set type: interacting protein
Association: protein-protein associations from low-throughput or high-throughput protein-protein interaction data
Measurement: association by data aggregation

ribosomal RNA processing 9, small subunit (SSU) processome component, homolog (yeast). This gene encodes a member of the WD-repeat protein family. The encoded protein is a component of the nucleolar small nuclear ribonucleoprotein particle (snoRNP) and is essential for 18s rRNA processing during ribosome synthesis. It contains seven WD domains required for nucleolar localization and specific interaction with the U3 small nucleolar RNA (U3 snoRNA). [provided by RefSeq, Oct 2012] (NCBI Entrez Gene Database, 9136)

Genes (69):
SSB, SNRPD3, KPNA1, RSL1D1, PABPC1, SNRPB, DHX15, LARP7, KPNA6, UBC, C1QBP, HECW2, ZNHIT6, ZNF346, SNRPD1, TXNDC9, RAP2A, KPNB1, MAX, VIM, PWP2, URB1, WDR43, SART3, SNRPD2,
RUVBL2, HNF4A, HNRNPA1, PINX1, TGS1, NOP58, LIN28A, NRF1, IPO5, NHP2, GAR1, RPL17, NOP56, DDX21, ZNHIT3, NUFIP1, RUVBL1, SMURF1, CSNK2A1, WRAP53, WDR36, THOC1, DHX30, SIRT7, MYC,
SNU13, UTRN, KPNA2, GPATCH4, TARBP2, COIL, NOP10, THOC5, FBL, DHX9, SNRPN, SNRPE, TAF1, TARDBP, THOC6, HNRNPUL1, DKC1, HNRNPF, NOLC1

Link: http://www.ncbi.nlm.nih.gov/gene/9136
